# Smarce1 (SWI/SNF related BAF chromatin remodeling complex subunit E1)

Organism: Mus musculus
Source: TFLink, small-scale evidence

Targets (1):
- Nanog (Nanog homeobox): inferred by curator [TRRUST]; PMID 19785031, 29087512
